Organism: Mus musculus
Source: miEAA, GO Annotations indirect mature

microRNAs (25):
mmu-miR-10a-3p mmu-miR-1195 mmu-miR-1199-5p mmu-miR-129-1-3p mmu-miR-129-2-3p mmu-miR-134-5p mmu-miR-136-5p mmu-miR-140-5p mmu-miR-181a-5p mmu-miR-23b-3p mmu-miR-23b-5p mmu-miR-24-3p mmu-miR-27a-3p mmu-miR-27a-5p mmu-miR-27b-3p mmu-miR-3064-5p mmu-miR-3085-3p mmu-miR-3087-3p mmu-miR-3089-5p mmu-miR-324-3p mmu-miR-340-5p mmu-miR-380-3p mmu-miR-7a-5p mmu-miR-7b-5p mmu-miR-9-5p

microRNA set: positive regulation of transforming growth factor beta3 production (GO:0032916)
